GO term: DNA repair
Species: Candida dubliniensis CD36
Database: Gene Ontology annotations
Description: The process of restoring DNA after damage. Genomes are subject to damage by chemical and physical agents in the environment (e.g. UV and ionizing radiations, chemical mutagens, fungal and bacterial toxins, etc.) and by free radicals or alkylating agents endogenously generated in metabolism. DNA is also damaged because of errors during its replication. A variety of different DNA repair pathways have been reported that include direct reversal, base excision repair, nucleotide excision repair, photoreactivation, bypass, double-strand break repair pathway, and mismatch repair pathway.
Identifier: GO:0006281
Parent terms: is a DNA metabolic process; is a DNA damage response
Child terms with annotated genes: recombinational repair (15); DNA synthesis involved in DNA repair (2); base-excision repair (6); nucleotide-excision repair (12); pyrimidine dimer repair (1); mismatch repair (6); double-strand break repair (16); interstrand cross-link repair (8); mitochondrial DNA repair (1); UV-damage excision repair (13)
Aspect: biological process
Evidence codes: IEA electronic annotation

Genes annotated directly: acts upstream of or within, IEA (38):
APN2, RAD50, CD36_22560, RAD18, CD36_46480, RAD52, DDC1, MEC1, CD36_80760, NTG1, CD36_25080, RAD32, CD36_42550, CD36_82950, ADAEC, CD36_35175, RAD10, CD36_54400, APN1, MMS22, CD36_22910, CD36_09110, ESC4, CD36_35075, CD36_34150,
MPH1, SGS1, POL1, CD36_42580, CD36_40520, CD36_23130, LIG4, POL2, CD36_87390, CD36_45570, CD36_16350, PIF1, RAD59

Further genes annotated to more specific terms (42):
- CD36_02230 (DNA cross-link repair protein PSO2)
- CD36_05790 (uncharacterized protein)
- CD36_07090 (uncharacterized protein)
- CD36_13030 (ATP-dependent 3'-5' DNA helicase)
- CD36_28600 (uncharacterized protein)
- CD36_28780 (DNA 5'-adenosine monophosphate hydrolase)
- CD36_29920 (multifunctional nuclease)
- CD36_42680 (MutS family protein)
- CD36_50560 (E2 ubiquitin-conjugating protein)
- CD36_60470 (uncharacterized protein)
- CD36_70070 (uncharacterized protein)
- CD36_82760 (uncharacterized protein)
- CD36_84980 (DNA helicase)
- CD36_86370 (uracil-DNA glycosylase)
- CD36_86500 (uncharacterized protein)
- CD36_87540 (uncharacterized protein)
- DLH1 (recombinase)
- FPG1 (Fpg1p)
- HYS2 (DNA-directed DNA polymerase delta subunit)
- MCM6 (MCM DNA helicase complex subunit)
- MMS21 (SUMO ligase)
- MRE11 (MRX complex nuclease subunit)
- MSH4 (MutS family protein)
- OGG1 (8-oxoguanine glycosylase)
- POL3 (DNA-directed DNA polymerase delta)
- POL30 (proliferating cell nuclear antigen)
- RAD1 (ssDNA endodeoxyribonuclease)
- RAD14 (Rad14p)
- RAD16 (DNA repair protein)
- RAD2 (ssDNA endodeoxyribonuclease)
- RAD23 (Rad23p)
- RAD5 (DNA helicase)
- RAD51 (recombinase)
- RAD57 (putative DNA-dependent ATPase)
- RAD7 (UV-damaged DNA-binding protein)
- RFC1 (replication factor C subunit 1)
- RFC2 (replication factor C subunit 2)
- RFC3 (replication factor C subunit 3)
- RFC4 (replication factor C subunit 4)
- RFC5 (replication factor C subunit 5)
- RNH35 (ribonuclease H2 catalytic subunit)
- SMC5 (DNA repair ATPase)
